# Solute carrier family 33 (SLC33)

Organism: Homo sapiens
Source: HGNC gene groups

References: PMID:23506891, PMID:27981419.

Members (2):
- SLC33A1 (solute carrier family 33 member 1)
- SLC33A2 (solute carrier family 33 member 2)

Identifier: HGNC group 2184
Parent terms: subgroup of Solute carrier families (SLC)
